establishment or maintenance of epithelial cell apical/basal polarity
Homo sapiens, Harmonizome dataset GO Biological Process Annotations

Any cellular process that results in the specification, formation or maintenance of the apicobasal polarity of an epithelial cell. (Gene Ontology, GO_0045197)

Link: http://amigo.geneontology.org/amigo/term/GO:0045197
Set type: biological process
Association: gene-biological process associations from curated gene annotations
Measurement: association by literature curation

Genes (26):
FOXF1, PTK7, LIN7C, SYNE4, PRKCI, PDZD11, PRICKLE2, DLG5, CRB2, LAMA1, RAP2A, MTCL1, DLG2, ERBIN, VANGL2, TCF15, ANK1, MARK2, ILK, CDX2, DLG4, EZR, DLG1, LIN7B, DLG3,
LIN7A
